chr9 29542635 29562459
Rattus norvegicus, miEAA, miRBase Cluster precursor

microRNAs (2):
rno-mir-30a rno-mir-30c-2
